MP_ABNORMAL_INTRAHEPATIC_BILE_DUCT_MORPHOLOGY
Mus musculus, MSigDB 2026.2.Mm, Mammalian Phenotype Ontology

any structural anomaly of the passages within the liver for the conveyance of bile

Exact source: MP:0009497

Members (5):
Abcc12, Foxm1, Lztfl1, Pkhd1, Zmynd11
